RNA helicase activity
Bos taurus, Gene Ontology annotations

Unwinding of an RNA helix, driven by ATP hydrolysis.

Identifier: GO:0003724
Synonyms: ATP-dependent RNA helicase activity
Parent terms: is a helicase activity; is a ATP-dependent activity, acting on RNA; is a catalytic activity, acting on RNA
Child terms with annotated genes: 5'-3' RNA helicase activity (4); 3'-5' RNA helicase activity (5)
Aspect: molecular function
Evidence codes: IBA biological aspect of ancestor; IDA direct assay; IEA electronic annotation; ISS sequence or structural similarity

Genes annotated directly (5):
- DDX1 (DEAD-box helicase 1): enables, IEA; ISS; IBA
- DDX25 (DEAD-box helicase 25): enables, IEA; IBA; ISS
- DHX30 (DExH-box helicase 30): enables, IEA; ISS; IBA
- DHX36 (DEAH-box helicase 36): enables, IEA; ISS; IBA
- DHX9 (DExH-box helicase 9): enables, IDA PMID:7511411; IEA; IBA

Genes annotated directly: enables, IEA (37):
A0AAA9TSS4 AQR DDX10 DDX17 DDX19B DDX23 DDX24 DDX31 DDX39A DDX3Y DDX41 DDX42 DDX46 DDX59 DDX6 DHX15 DHX16 DHX29 DHX32 DHX33 DHX34 DHX35 DHX38 DHX40 DHX57
DHX58 FANCM HELZ IFIH1 LOC112446470 MTREX RIGI SKIC2 SUPV3L1 TDRD12 TDRD9 YTHDC2

Genes annotated directly: enables, IEA; IBA (25):
- DDX20 (DEAD-box helicase 20)
- UPF1 (UPF1 RNA helicase and ATPase)
- EIF4A3 (eukaryotic translation initiation factor 4A3)
- DDX55 (DEAD-box helicase 55)
- DDX5 (DEAD-box helicase 5)
- SNRNP200 (small nuclear ribonucleoprotein U5 subunit 200)
- DDX27 (DEAD-box helicase 27)
- DDX43 (DEAD-box helicase 43)
- EIF4A2 (eukaryotic translation initiation factor 4A2)
- DDX4 (DEAD-box helicase 4)
- EIF4A1 (eukaryotic translation initiation factor 4A1)
- DDX47 (DEAD-box helicase 47)
- DDX18 (DEAD-box helicase 18)
- DDX56 (DEAD-box helicase 56)
- DHX8 (DEAH-box helicase 8)
- DDX51 (DEAD-box helicase 51)
- DDX19A (DEAD-box helicase 19A)
- DDX53 (DEAD-box helicase 53)
- G3BP1 (G3BP stress granule assembly factor 1)
- DDX50 (DExD-box helicase 50)
- DDX54 (DEAD-box helicase 54)
- DDX49 (DEAD-box helicase 49)
- DDX21 (DExD-box helicase 21)
- DDX39B (DExD-box helicase 39B)
- DDX52 (DExD-box helicase 52)

Further genes annotated to more specific terms (3):
- MOV10 (Mov10 RNA helicase)
- IGHMBP2 (immunoglobulin mu DNA binding protein 2)
- MOV10L1 (Mov10 like RNA helicase 1)
